Organism: Xenopus tropicalis
Source: Gene Ontology annotations
Aspect: biological process
Evidence codes: IBA biological aspect of ancestor; IEA electronic annotation

Genes annotated directly (1):
- grk3 (G protein-coupled receptor kinase 3): acts upstream of or within, IEA

Genes annotated directly: involved in, IBA (12):
- rgs13 (regulator of G-protein signaling 13)
- rgs2 (regulator of G-protein signaling 2)
- rgs5 (regulator of G-protein signaling 5)
- rgs16 (regulator of G-protein signaling 16)
- rgs18 (regulator of G-protein signaling 18)
- rgs19 (regulator of G-protein signaling 19)
- rgs4 (regulator of G-protein signaling 4)
- rgs8 (regulator of G-protein signaling 8)
- rgs3 (regulator of G-protein signaling 3)
- rgs21 (regulator of G-protein signaling 21)
- rgs17 (regulator of G-protein signaling 17)
- rgs20 (regulator of G-protein signaling 20)

Further genes annotated to more specific terms (7):
ada, ada.2, arr3, arrb1, arrb2, crtc3, sag

GO term: negative regulation of G protein-coupled receptor signaling pathway
Any process that stops, prevents, or reduces the frequency, rate or extent of G protein-coupled receptor signaling pathway.
Identifier: GO:0045744
Synonyms: down regulation of G-protein coupled receptor protein signaling pathway; down-regulation of G-protein coupled receptor protein signaling pathway; downregulation of G-protein coupled receptor protein signaling pathway; negative regulation of G protein coupled receptor protein signaling pathway; negative regulation of G protein coupled receptor protein signalling pathway; negative regulation of G-protein coupled receptor protein signaling pathway
Parent terms: is a regulation of G protein-coupled receptor signaling pathway; is a negative regulation of signal transduction
Regulates: negatively regulates G protein-coupled receptor signaling pathway
Child terms with annotated genes: desensitization of G protein-coupled receptor signaling pathway (5); negative regulation of adenosine receptor signaling pathway (2); negative regulation of adenylate cyclase-activating G protein-coupled receptor signaling pathway (1)
